H3K79me2_C2C12_mm9_1 (part 1 of 2)
Mus musculus (genes given as human orthologs), Harmonizome dataset ENCODE Histone Modification Site Profiles

Set type: histone modification site profile
Association: gene-histone modification site profile associations by modification of histone near gene in cell line
Measurement: histone DNA-binding by ChIP-seq

Genes (3707):
A4GALT, AAAS, AAGAB, AAK1, AAMP, AAR2, AASDHPPT, AATF, ABCC4, ABCC5, ABCD4, ABCF2, ABCF3, ABHD12, ABHD4, ABL2, ABT1, ACAD10, ACAD8, ACAD9, ACADL, ACADSB, ACAP2, ACAP3, ACBD4,
ACBD6, ACIN1, ACO1, ACO2, ACOT8, ACOT9, ACSL4, ACTA2, ACTB, ACTG1, ACTL6A, ACTR10, ACTR1B, ACTR3, ACTR5, ACTR6, ACTR8, ACVR1, ADAM17, ADAM9, ADAMTS6, ADAR, ADARB1, ADAT3, ADCK5,
ADCY6, ADD1, ADH5, ADHFE1, ADISSP, ADK, ADPGK, ADPRM, ADPRS, ADRB2, ADRM1, ADSL, AEN, AFAP1, AFF4, AFG2B, AFG3L1P, AFG3L2, AFMID, AGFG2, AGGF1, AGPAT3, AGPS, AHDC1, AHNAK,
AHSA1, AHSA2P, AIFM1, AIMP1, AIMP2, AIRIM, AKAP11, AKAP8, AKIRIN1, AKIRIN2, AKR1A1, AKR1B1, ALAS1, ALDH18A1, ALDH2, ALG10B, ALG12, ALG2, ALG3, ALG5, ALKBH3, ALKBH4, ALMS1, ALYREF, AMBRA1,
AMD1, AMD1P2, AMN1, ANAPC1, ANAPC11, ANAPC16, ANAPC2, ANAPC4, ANAPC5, ANAPC7, ANKH, ANKHD1, ANKLE2, ANKMY2, ANKRA2, ANKRD10, ANKRD11, ANKRD12, ANKRD13C, ANKRD17, ANKRD40, ANKRD42, ANKRD52, ANKRD54, ANKS3,
ANP32E, ANTXR2, ANXA2, ANXA3, ANXA5, ANXA6, AP1AR, AP1M1, AP1S1, AP2A2, AP2M1, AP2S1, AP3B1, AP3M1, AP3S1, AP4B1, AP4E1, AP4M1, AP4S1, AP5M1, APAF1, APBB3, APCDD1, APEX1, APH1A,
APIP, APOBEC3B, APPBP2, APRT, AQP1, AQP5, ARAF, ARCN1, AREG, AREL1, ARF3, ARF4, ARF5, ARFGAP2, ARFGEF2, ARFIP2, ARFRP1, ARHGAP1, ARHGAP17, ARHGAP21, ARHGAP42, ARHGEF11, ARHGEF5, ARIH2, ARK2N,
ARL1, ARL14EP, ARL16, ARL2BP, ARL6IP1, ARL6IP4, ARL6IP5, ARL6IP6, ARL8A, ARMC8, ARPC1A, ARPC1B, ARPC3, ARPC5L, ARRDC3, ARSK, ARV1, ASB15, ASB3, ASB5, ASCC1, ASCC2, ASF1B, ASH1L, ASPM,
ASTL, ASXL2, ATAD1, ATAD2, ATAD2B, ATAD5, ATF4, ATF6, ATG101, ATG12, ATG2B, ATG3, ATG4B, ATG4D, ATG5, ATM, ATOX1, ATP13A1, ATP5F1B, ATP5F1E, ATP5IF1, ATP5MC1, ATP5MC3, ATP5ME, ATP5MG,
ATP5PB, ATP5PD, ATP5PF, ATP5PO, ATP6V0A2, ATP6V0C, ATP6V1A, ATP6V1B2, ATP6V1D, ATP8B2, ATP9B, ATPAF2, ATPSCKMT, ATRIP, ATRX, ATXN1L, ATXN2, ATXN7L1, ATXN7L3, AUP1, AURKAIP1, AXL, AZIN1, B3GALT4, B3GALT6,
B3GNT1, B4GALT5, BABAM2, BACC1, BACH1, BAG1, BAG4, BAG5, BAIAP2L1, BAK1, BANF1, BAP1, BARD1, BAX, BBIP1, BCAS2, BCAT1, BCDIN3D, BCL2, BCL2L13, BCL6, BCL7B, BDP1, BET1L, BFAR,
BID, BIN1, BLNK, BLOC1S2, BLOC1S4, BLOC1S6, BLTP2, BLZF1, BMPR2, BMS1, BNIP3L, BOD1, BOD1L1, BOLA2, BOP1, BORA, BPNT1, BPTF, BRAP, BRCA1, BRD2, BRD4, BRD8, BRD9, BRF1,
BRF2, BRICD5, BRIP1, BRIX1, BRMS1, BRMS1L, BRPF1, BRPF3, BRWD1, BTBD2, BTBD3, BTF3L4, BTG1, BTG2, BTRC, BUB1, BUB1B, BUD23, BUD31, BYSL, BZW2, C10orf88, C11orf24, C11orf58, C11orf68,
C11orf71, C12orf60, C14orf119, C16orf54, C17orf100, C18ORF21, C18orf32, C19orf25, C19orf53, C1orf159, C1orf52, C1QBP, C20orf173, C21orf91, C22orf23, C2CD3, C2orf76, C3orf38, C5orf22, C5orf24, C5orf34, C6orf120, C6orf141, C6orf47, C8G,
C8orf33, C8orf76, C9orf43, CA13, CAAP1, CAB39L, CABIN1, CACFD1, CACHD1, CACNB2, CACTIN, CAD, CALM3, CALU, CAMK2G, CAND1, CAPN7, CAPNS1, CAPZA1, CAPZA2, CARD19, CARF, CARM1, CARS1, CASC3,
CASP2, CASP3, CASP8, CASP8AP2, CAST, CATSPER2, CBFB, CBL, CBLB, CBLL1, CBX5, CBX6, CC2D1B, CCAR2, CCDC117, CCDC127, CCDC137, CCDC157, CCDC167, CCDC174, CCDC25, CCDC34, CCDC43, CCDC50, CCDC51,
CCDC59, CCDC6, CCDC71, CCDC77, CCDC86, CCDC93, CCDC97, CCL2, CCN1, CCNA2, CCNB1, CCNC, CCNE2, CCNF, CCNG1, CCNK, CCNL2, CCNQP1, CCNT1, CCNYL1, CCT5, CCT6A, CCT6B, CCZ1, CD151,
CD24, CD2AP, CD2BP2, CD44, CD80, CD9, CDAN1, CDC123, CDC16, CDC20, CDC25B, CDC25C, CDC42EP1, CDC42EP3, CDC42SE1, CDC42SE2, CDC45, CDC50A, CDC5L, CDC6, CDC73, CDCA3, CDCA4, CDCA5, CDCA8,
CDH13, CDIPT, CDK11B, CDK12, CDK16, CDK17, CDK2, CDK2AP1, CDK5RAP2, CDK6, CDKN1B, CDKN2AIP, CDKN2C, CDNF, CDS2, CDT1, CEBPZ, CENPA, CENPC, CENPE, CENPF, CENPH, CENPI, CENPK, CENPL,
CENPT, CENPU, CENPW, CEP104, CEP120, CEP170, CEP170B, CEP192, CEP20, CEP250, CEP290, CEP295NL, CEP350, CEP55, CEP57, CEP68, CEP76, CEP83, CEP85, CEP95, CERS2, CERT1, CETN3, CFAP20, CFAP57,
CFDP1, CFL1, CFL2, CFLAR, CGGBP1, CHAMP1, CHCHD1, CHCHD2, CHCHD5, CHD2, CHD8, CHERP, CHID1, CHKA, CHKB, CHMP1B, CHMP2A, CHMP2B, CHMP3, CHMP5, CHMP6, CHMP7, CHPF2, CHST12, CHST14,
CHST2, CHSY1, CHTF8, CIAO1, CIAO2B, CIAPIN1, CIC, CINP, CIP2A, CISD1, CISD3, CITED2, CKAP2L, CKAP5, CKS1B, CLASP1, CLASRP, CLCN7, CLDN12, CLDN25, CLHC1, CLIC1, CLK1, CLK2, CLNS1A,
CLOCK, CLP1, CLPP, CLPTM1, CLPTM1L, CLPX, CMSS1, CMTR1, CMTR2, CNEP1R1, CNOT11, CNOT8, CNOT9, CNPY2, CNPY3, CNST, COA5, COA7, COA8, COG2, COG4, COG5, COG8, COIL, COL1A2,
COL4A1, COL4A2, COL8A1, COLGALT1, COMMD2, COMMD3, COMMD5, COMMD7, COMT, COPA, COPB2, COPE, COPG1, COPS3, COPS4, COPS5, COPS6, COPS7A, COPS8, COPS9, COPZ1, COQ4, COQ5, COQ6, COQ9,
CORO1B, COX10, COX11, COX14, COX17, COX18, COX19, COX5B, COX6A1, COX6B1, COX7A2, COX7B, COX7C, COX8A, CPD, CPLANE1, CPPED1, CPSF2, CPSF3, CPSF4, CRAMP1, CRAT, CREB1, CREB3L1, CREBZF,
CRELD2, CRIP1, CRIPT, CRLF1, CRLF3, CRLS1, CRNKL1, CRTC1, CRTC3, CSDE1, CSE1L, CSGALNACT1, CSNK1D, CSNK2B, CSRP1, CST3, CSTF1, CSTF2T, CSTF3, CTC1, CTDNEP1, CTDSP1, CTDSPL2, CTNNAL1, CTNNBL1,
CTSD, CTSL, CTSZ, CTTNBP2NL, CTU1, CUEDC1, CUEDC2, CUL2, CUL4A, CWC15, CWC22, CWC25, CWC27, CWF19L1, CXXC1, CYB561A3, CYB5B, CYB5D1, CYB5D2, CYBC1, CYC1, CYCS, CYP1B1, CYP20A1, CYP51A1,
CYREN, CYTH2, DAD1, DAGLA, DANCR, DAND5, DAP3, DARS2, DAZAP1, DAZAP2, DBF4, DBI, DBNL, DBR1, DCAF1, DCAF10, DCAF15, DCAF8, DCAKD, DCLRE1B, DCP1A, DCPH1, DCTN1, DCTN2, DCTN4,
DCTN5, DCTN6, DCUN1D2, DCUN1D5, DDA1, DDIT4, DDOST, DDR2, DDRGK1, DDX10, DDX11, DDX18, DDX19A, DDX20, DDX23, DDX27, DDX28, DDX3X, DDX41, DDX46, DDX47, DDX49, DDX5, DDX51, DDX52,
DDX54, DDX56, DEDD, DELE1, DENND10, DENND5B, DENND6A, DEPDC1, DEPTOR, DESI1, DFFB, DGCR2, DGKZ, DGUOK, DHDDS, DHFR, DHPS, DHRS1, DHRS7B, DHX16, DHX29, DHX30, DHX33, DHX36, DHX37,
DHX38, DHX8, DIAPH1, DIAPH3, DIMT1, DIP2A, DIS3, DKC1, DLAT, DLD, DLG1, DLG4, DLG5, DLGAP5, DLST, DLX2, DMXL1, DNAAF10, DNAAF2, DNAAF5, DNAAF9, DNAI4, DNAJA1, DNAJA3, DNAJB1,
DNAJB11, DNAJB4, DNAJC1, DNAJC11, DNAJC17, DNAJC2, DNAJC21, DNAJC27, DNAJC30, DNAJC7, DNAJC9, DNAL4, DNASE1L1, DNTTIP1, DOCK5, DOHH, DOK1, DOLK, DPF2, DPH1, DPH2, DPH3, DPH5, DPM1, DPM2,
DPP3, DPP9, DPY19L4, DQX1, DR1, DRAP1, DRC10, DRC3, DRC4, DRC9, DRG1, DRG2, DROSHA, DSN1, DTL, DTYMK, DUS1L, DUS2, DUS3L, DUS4L, DUSP11, DUSP16, DUSP2, DUSP3, DUSP4,
DUSP5, DUSP7, DUT, DXO, DYNC1H1, DYNC1I2, DYNC1LI1, DYNLL1, DYNLRB1, DYNLT2B, DZIP1L, DZIP3, E2F1, E2F2, E2F4, E2F7, EAF2, EBAG9, EBF1, EBNA1BP2, ECD, ECE2, ECI1, ECPAS, EDC3,
EDC4, EDEM1, EDEM3, EDF1, EDRF1, EEA1, EEF1A1, EEF1AKMT3, EEF1B2, EEF1E1, EEF1G, EFEMP2, EFTUD2, EGLN1, EGLN3, EHBP1L1, EHD2, EHMT1, EID1, EID3, EIF1, EIF1AD, EIF1AX, EIF2A, EIF2B1,
EIF2B2, EIF2B3, EIF2B4, EIF2B5, EIF2S1, EIF2S2, EIF2S3, EIF3C, EIF3F, EIF3G, EIF3H, EIF3I, EIF3J, EIF3K, EIF3L, EIF3M, EIF4A1, EIF4A2, EIF4ENIF1, EIF4H, EIF5B, EIF6, ELAC2, ELF1, ELK3,
ELK4, ELL, ELL2, ELOA, ELOB, ELOVL6, ELP1, ELP3, ELP5, ELP6, EMC1, EMC10, EMC3, EMC4, EMC7, EMD, EME1, EME2, EMG1, EML3, EML4, EMP3, EMSY, ENDOV, ENTR1,
EP300, EPB41L2, EPC2, EPN1, EPRS1, EPS8, ERCC1, ERCC2, ERCC3, ERCC6, ERCC6L, ERCC8, EREG, ERF, ERG28, ERGIC2, ERGIC3, ERH, ERI3, ERLEC1, ERO1A, ERP29, ESCO2, ESD, ESRRA,
ESS2, ETAA1, ETF1, ETS1, ETS2, ETV3, EVL, EXOC1, EXOC2, EXOC5, EXOC8, EXOG, EXOSC1, EXOSC10, EXOSC2, EXOSC3, EXOSC4, EXOSC6, EXOSC7, EXOSC8, EXOSC9, EXTL2, EYA3, EZH2, FAAP20,
FABP5, FADS1, FADS2, FAF1, FAF2, FAM114A2, FAM117B, FAM120B, FAM13B, FAM162A, FAM171A1, FAM193A, FAM193B, FAM204A, FAM20B, FAM216A, FAM220A, FAM222B, FAM32A, FAM76B, FAM89B, FANCD2, FANCE, FANCF, FAR1,
FARP1, FARS2, FARSA, FASTK, FASTKD2, FASTKD3, FASTKD4, FASTKD5, FAU, FBF1, FBH1, FBN1, FBRSL1, FBXL12, FBXL18, FBXL9P, FBXO11, FBXO25, FBXO33, FBXO38, FBXO42, FBXO45, FBXW11, FBXW2, FBXW5,
FBXW7, FBXW8, FCF1, FCHO2, FDPS, FDX2, FECH, FEM1A, FEM1B, FEN1, FEZ2, FGD6, FHIP2A, FIBP, FIGNL1, FIRRM, FIS1, FKBP10, FKBP15, FKBP2, FKBP3, FKBP4, FKBP5, FLCN, FLII,
FLNA, FLNB, FLNC, FLOT1, FLOT2, FLVCR1, FLYWCH1, FMNL2, FMNL3, FMR1, FNBP4, FNDC3B, FNIP2, FNTA, FOSL1, FOXJ3, FOXK1, FOXM1, FOXP4, FOXRED1, FOXS1, FPGS, FRK, FRMD8, FRS2,
FSAF1, FTL, FTSJ1, FUBP1, FXR2, FYRD1, FZD2, FZR1, G2E3, G6PD, GABARAP, GABPA, GABPB2, GADD45B, GADD45G, GADD45GIP1, GALNT2, GALNT4, GANAB, GAPDH, GARIN5A, GART, GAS2L1, GAS5, GATA2,
GATA4, GATAD2A, GATC, GBA2, GCFC2, GCLC, GCSH, GDAP2, GDE1, GDI1, GEMIN5, GEMIN7, GEN1, GET3, GFM1, GFM2, GFOD1, GFPT1, GFUS, GGA1, GGA2, GGA3, GGNBP2, GGTA1P, GHITM,
GID4, GID8, GINS1, GIT1, GIT2, GLB1, GLB1L, GLE1, GLI3, GLIPR2, GLMP, GLO1, GLOD4, GLRX3, GLT8D1, GLYR1, GMCL1, GMEB2, GMFB, GNAI2, GNAI3, GNAS-AS1, GNB1L, GNB4, GNG10,
GNL1, GNL3L, GNPAT, GNPTAB, GNPTG, GOLGA1, GOLGA2, GOLGA3, GOLGA7, GOLIM4, GON4L, GON7, GOSR1, GOT1, GPAA1, GPALPP1, GPANK1, GPATCH2, GPATCH4, GPBP1, GPCPD1, GPD2, GPKOW, GPN3, GPR107,
GPR149, GPRC5A, GPS1, GPX1, GPX4, GPX8, GRK4, GRPEL1, GRPEL2, GRSF1, GRWD1, GSKIP, GSPT1, GSTO1, GSTZ1, GTF2A1, GTF2E1, GTF2F1, GTF2H2, GTF2H3, GTF2H5, GTF2I, GTF3A, GTF3C1, GTF3C3,
GTF3C5, GTPBP10, GTPBP3, GTPBP6, GTPBP8, GUCD1, GUK1, GXYLT1, GXYLT2, H2AC25, H2AJ, H2AX, H2AZ1, H3-3A, H3-3B, H3-5, HADHA, HADHB, HARS1, HARS2, HAS2, HAS2-AS1, HAT1, HAUS2, HAUS3,
HAUS6, HBS1L, HCCS, HCFC1R1, HDAC1, HDAC10, HDAC3, HDGFL2, HDHD2, HDIP1, HEATR3, HEATR6, HELLS, HERC1, HERC2, HERC4, HERPUD2, HES1, HEXIM1, HEXIM2, HGH1, HGS, HIF1AN, HIGD2A, HIKESHI,
HILPDA, HINFP, HIP1, HIP1R, HIPK1, HIRA, HIRIP3, HLA-DMA, HLX, HMBOX1, HMG20A, HMGA1, HMGB1, HMGB2, HMGN1, HMGN2, HMGXB4, HMMR, HMOX1, HNRNPA0, HNRNPA1, HNRNPA3, HNRNPC, HNRNPH2, HNRNPLL,
HNRNPU, HOMER3, HOTAIR, HOXA11, HOXA11-AS, HPRT1, HPS3, HROB, HS1BP3, HS2ST1, HS6ST1, HSD17B8, HSF1, HSP90AA1, HSPA14, HSPA5, HSPA8, HSPB1, HSPB8, HSPBP1, HSPD1, HSPE1, HSPG2, HTRA2, HTT,
HUS1, HYAL2, HYCC2, HYLS1, HYOU1, HYPK, IARS1, IBTK, ICMT, ID1, ID2, ID3, IDH1, IDH3A, IDH3B, IDH3G, IER2, IER3, IER3IP1, IER5L, IFFO1, IFITM2, IFITM3, IFNAR1, IFNAR2,
IFRD2, IFT20, IFT52, IFT74, IGFBP4, IGFBP7, IGHMBP2, IK, IKBIP, IKZF5, IL17RA, IL6ST, ILF2, ILF3, ILK, IMMT, IMP3, IMP4, IMPA1, IMPDH1, IMPDH2, INCA1, ING1, ING5, INHBA,
INO80D, INO80E, INSIG1, INTS1, INTS2, INTS3, INTS4, INTS6, INTS7, INTS8, INTS9, IPO11, IPO4, IPO8, IQCH, IQCK, IQGAP1, IREB2, IRF2BP1, IRF2BP2, IRF2BPL, IRGM, IRX5, ISG20L2, ISY1,
ITCH, ITFG2, ITGA5, ITGA6, ITGAV, ITGB1, ITGB1BP1, ITPA, ITPKC, IVNS1ABP, IWS1, JAG1, JAG2, JAGN1, JARID2, JDP2, JMJD1C, JMJD4, JMJD6, JPT2, JPX, JRK, JUNB, JUP, KANK2,
KANSL2, KARS1, KAT14, KAT2A, KAT7, KATNA1, KATNBL1, KBTBD3, KBTBD4, KCNN4, KCTD10, KCTD17, KCTD2, KCTD20, KCTD3, KDELR1, KDM1A, KDM4A, KDM4D, KDM5A, KDM6B, KHDRBS1, KHSRP, KIAA0586, KIAA0825,
KIAA0930, KIAA1143, KIAA1191, KIAA1328, KIAA2013, KIDINS220, KIF14, KIF15, KIF18A, KIF1C, KIF20B, KIF21A, KIF22, KIF23, KIF2C, KIF3B, KIF3C, KIF4A, KIF5B, KIFBP, KIFC1, KISS1R, KLC4, KLF10, KLF2,
KLHDC10, KLHDC2, KLHDC3, KLHDC4, KLHDC8B, KLHL17, KLHL2, KLHL26, KLHL28, KLHL42, KMT2A, KMT2B, KMT5A, KNOP1, KNSTRN, KNTC1, KPNA1, KPNA2, KPNA6, KPNB1, KRCC1, KRI1, KRR1, KRTCAP2, KTI12,
KTN1, L3MBTL2, LAMB2, LAMP1, LAMP2, LAMTOR1, LAMTOR3, LAMTOR5, LAP3, LARGE1, LARP7, LARS1, LBH, LCLAT1, LDAH, LDHA, LEO1, LFNG, LGALS1, LGALS3, LIAS, LIG3, LIG4, LIN7C, LIN9,
LITAF, LLPH, LMAN1, LMBR1L, LMBRD2, LMF2, LMNB1, LMNB2, LMO4, LNX2, LOC100129361, LOC102288414, LONP2, LOXL3, LPAR1, LPAR6, LPCAT4, LPP, LRCH3, LRFN4, LRIG2, LRP6, LRR1, LRRC14, LRRC40,
LRRC46, LRRC47, LRRC4C, LRRC57, LRRC59, LRRFIP1, LRRK1, LRSAM1, LRTOMT, LRWD1, LSM1, LSM10, LSM3, LSM5, LSM6, LSM7, LTAP1, LTBP3, LTBR, LTO1, LTV1, LUC7L, LUC7L3, LY6E, LYPLA2,
LYRM4, LYSMD3, LZIC, M6PR, MACO1, MAD2L1, MAD2L1BP, MAFG, MAFK, MAGEB3, MAGOH, MAGOHB, MAIP1, MAK16, MAN1A2, MAN1B1, MAN2B1, MANF, MAOA, MAP1LC3B, MAP1S, MAP2K2, MAP2K3, MAP3K12, MAP3K20,
MAP3K4, MAP4, MAP4K1, MAPK1IP1L, MAPK7, MAPK8IP3, MARCHF7, MARCHF8, MARCKS, MARCKSL1, MARF1, MARK3, MARS1, MARS2, MAST3, MAST4, MAU2, MAVS, MB21D2, MBD6, MBIP, MBOAT7, MBTD1, MBTPS2, MCAT,
MCEE, MCFD2, MCM10, MCM2, MCM3, MCM4, MCM5, MCM7, MCM8, MCOLN1, MCPH1, MCRS1, MCTS2, MDFIC, MDH1, MDH1B, MDH2, MDM2, MDM4, ME1, ME2, MEA1, MEAF6, MECR, MED1,
MED10, MED14, MED15, MED17, MED19, MED20, MED21, MED22, MED23, MED25, MED28, MED29, MED30, MED31, MED4, MED6, MED8, MED9, MEIS2, MELK, MEMO1, MEN1, METAP1, METTL1, METTL13,
METTL14, METTL17, METTL18, METTL23, METTL25, METTL25B, METTL3, METTL4, MEX3A, MFAP1, MFAP3, MFF, MFN2, MFSD11, MGAT2, MGAT3, MGME1, MICAL2, MICOS10, MIEF1, MIEF2, MIER1, MIER2, MIF, MIGA2,
MIIP, MIPOL1, MIR103A1, MIR125A, MIR1306, MIR130A, MIR148B, MIR149, MIR150, MIR15B, MIR16-2, MIR17, MIR17HG, MIR18A, MIR19A, MIR20A, MIR21, MIR22, MIR222, MIR22HG, MIR23A, MIR24-2, MIR26B, MIR27A, MIR301A,
MIR3064, MIR31, MIR345, MIR423, MIR484, MIR92A1, MIRLET7E, MIRLET7I, MIS18BP1, MITD1, MIX23, MKKS, MKRN2, MLLT11, MLXIP, MMGT1, MMS22L, MNDA, MOB4, MOCS3, MOGS, MON2, MORN5, MPHOSPH10, MPHOSPH6,
MPP1, MPZ, MRC2, MRE11, MRFAP1, MRI1, MRM3, MROH8, MRPL1, MRPL10, MRPL12, MRPL13, MRPL14, MRPL15, MRPL17, MRPL18, MRPL19, MRPL2, MRPL20, MRPL21, MRPL22, MRPL24, MRPL27, MRPL28, MRPL3,
MRPL30, MRPL32, MRPL35, MRPL39, MRPL40, MRPL41, MRPL43, MRPL44, MRPL45, MRPL46, MRPL47, MRPL49, MRPL51, MRPL52, MRPL53, MRPL54, MRPL55, MRPL57, MRPL58, MRPL9, MRPS10, MRPS11, MRPS14, MRPS16, MRPS17,
MRPS18B, MRPS2, MRPS22, MRPS23, MRPS24, MRPS25, MRPS26, MRPS27, MRPS30, MRPS33, MRPS34, MRPS35, MRPS5, MRPS7, MRRF, MRTFB, MRTO4, MSH2, MSH3, MSTO1, MTA2, MTBP, MTCH1, MTERF3, MTF2,
MTHFD1, MTHFD2, MTHFD2L, MTHFSD, MTIF2, MTMR12, MTMR3, MTMR4, MTNAP1, MTOR, MTRES1, MTREX, MTRF1L, MTRR, MTX2, MUL1, MUM1, MUS81, MUTYH, MVP, MXRA7, MYDGF, MYF5, MYG1, MYL12B,
MYL6, MYO19, MYO1C, MYO1E, MYO9A, MYOF, MYSM1, MZT1, N4BP2L2, NAA10, NAA38, NABP1, NACC1, NAE1, NAIF1, NAMPT, NANP, NANS, NAPG, NAT10, NAXD, NBAS, NBEAL1, NBN, NBR1,
NCAPD2, NCAPD3, NCAPG, NCAPG2, NCAPH, NCAPH2, NCBP1, NCBP2, NCK2, NCKAP1, NCLN, NCOA6, NCSTN, NDC1, NDC80, NDE1, NDFIP2, NDOR1, NDUFA10, NDUFA12, NDUFA2, NDUFA5, NDUFA6, NDUFA7, NDUFA8
